# Abnormal involuntary movements

Organism: Homo sapiens
Source: Enrichr library PheWeb 2019
Set type: genes mapped to variants associated with a trait
Resource: http://pheweb.sph.umich.edu/

Genes (25):
- ARHGEF4 (Rho guanine nucleotide exchange factor 4)
- ATP6V0A4 (ATPase H+ transporting V0 subunit a4)
- CAPNS1 (calpain small subunit 1)
- CDH13 (cadherin 13)
- CDH18 (cadherin 18)
- CSMD1 (CUB and Sushi multiple domains 1)
- CYFIP2 (cytoplasmic FMR1 interacting protein 2)
- FNDC9 (fibronectin type III domain containing 9)
- GABRA6 (gamma-aminobutyric acid type A receptor subunit alpha6)
- KCNIP4 (potassium voltage-gated channel interacting protein 4)
- KCNJ12 (potassium inwardly rectifying channel subfamily J member 12)
- LHFPL3 (LHFPL tetraspan subfamily member 3)
- LMO4 (LIM domain only 4)
- LUZP2 (leucine zipper protein 2)
- MTX3 (metaxin 3)
- NARF (nuclear prelamin A recognition factor)
- PACRG (parkin coregulated)
- PALD1 (phosphatase domain containing paladin 1)
- PPM1H (protein phosphatase, Mg2+/Mn2+ dependent 1H)
- PRF1 (perforin 1)
- SCUBE1 (signal peptide, CUB domain and EGF like domain containing 1)
- SLFN13 (schlafen family member 13)
- SNX5 (sorting nexin 5)
- SP4 (Sp4 transcription factor)
- XIRP2 (xin actin binding repeat containing 2)
